GO0048699 generation of neurons
Homo sapiens, miEAA, miRWalk GO mature

microRNAs (51):
hsa-miR-1303, hsa-miR-320a-3p, hsa-miR-124-3p, hsa-miR-200a-3p, hsa-miR-137-3p, hsa-miR-34b-3p, hsa-miR-185-5p, hsa-miR-429, hsa-miR-449b-5p, hsa-miR-195-5p, hsa-miR-424-5p, hsa-miR-93-3p, hsa-miR-200c-3p, hsa-miR-125b-5p, hsa-miR-26a-5p, hsa-miR-203a-3p, hsa-miR-324-5p, hsa-miR-193b-3p, hsa-miR-375-3p, hsa-miR-16-5p, hsa-miR-30a-3p, hsa-miR-141-3p, hsa-miR-335-5p, hsa-miR-615-3p, hsa-miR-324-3p,
hsa-miR-34c-5p, hsa-miR-218-5p, hsa-miR-22-3p, hsa-miR-29c-3p, hsa-let-7b, hsa-miR-191-5p, hsa-miR-129-5p, hsa-miR-148b-3p, hsa-miR-200b-3p, hsa-miR-130b-3p, hsa-miR-215-5p, hsa-miR-92a-3p, hsa-miR-26b-5p, hsa-miR-34a-5p, hsa-miR-19b-3p, hsa-let-7b-5p, hsa-miR-192-5p, hsa-let-7a-5p, hsa-miR-449a, hsa-miR-103a-3p, hsa-miR-34b-5p, hsa-miR-107, hsa-miR-92b-3p, hsa-miR-29a-3p, hsa-miR-21-5p,
hsa-miR-29b-3p
